GOBP_KIDNEY_MORPHOGENESIS
Homo sapiens, MSigDB 2026.2.Hs, GO biological process

kidney morphogenesis

Exact source: GO:0060993

Members (63):
- AGT (angiotensinogen)
- AGTR2 (angiotensin II receptor type 2)
- BASP1 (brain abundant membrane attached signal protein 1)
- BMP2 (bone morphogenetic protein 2)
- BMP4 (bone morphogenetic protein 4)
- CALB1 (calbindin 1)
- CITED1 (Cbp/p300 interacting transactivator with ED-rich tail 1)
- FGF1 (fibroblast growth factor 1)
- FGF2 (fibroblast growth factor 2)
- FOXD1 (forkhead box D1)
- FOXJ1 (forkhead box J1)
- GATA3 (GATA binding protein 3)
- GDNF (glial cell derived neurotrophic factor)
- GPC3 (glypican 3)
- GREM1 (gremlin 1, DAN family BMP antagonist)
- HES1 (hes family bHLH transcription factor 1)
- HES5 (hes family bHLH transcription factor 5)
- HNF1B (HNF1 homeobox B)
- HOXA11 (homeobox A11)
- HOXB7 (homeobox B7)
- HOXD11 (homeobox D11)
- HS3ST3A1 (heparan sulfate-glucosamine 3-sulfotransferase 3A1)
- HS3ST3B1 (heparan sulfate-glucosamine 3-sulfotransferase 3B1)
- IRX1 (iroquois homeobox 1)
- IRX2 (iroquois homeobox 2)
- IRX3 (iroquois homeobox 3)
- KIF26B (kinesin family member 26B)
- KLHL3 (kelch like family member 3)
- LGR4 (leucine rich repeat containing G protein-coupled receptor 4)
- LHX1 (LIM homeobox 1)
- LIF (LIF interleukin 6 family cytokine)
- LRRK2 (leucine rich repeat kinase 2)
- MAGED1 (MAGE family member D1)
- MYC (MYC proto-oncogene, bHLH transcription factor)
- NOG (noggin)
- NPHP3 (nephrocystin 3)
- NPNT (nephronectin)
- OSR1 (odd-skipped related transcription factor 1)
- PAX2 (paired box 2)
- PAX8 (paired box 8)
- PKD1 (polycystin 1, transient receptor potential channel interacting)
- PKD2 (polycystin 2, transient receptor potential cation channel)
- PPP3CA (protein phosphatase 3 catalytic subunit alpha)
- PRKX (protein kinase cAMP-dependent X-linked catalytic subunit)
- SALL1 (spalt like transcription factor 1)
- SHH (sonic hedgehog signaling molecule)
- SIX1 (SIX homeobox 1)
- SIX2 (SIX homeobox 2)
- SIX4 (SIX homeobox 4)
- SMO (smoothened, frizzled class receptor)
- SOX4 (SRY-box transcription factor 4)
- SOX8 (SRY-box transcription factor 8)
- SOX9 (SRY-box transcription factor 9)
- STAT1 (signal transducer and activator of transcription 1)
- TACSTD2 (tumor associated calcium signal transducer 2)
- TCF21 (transcription factor 21)
- TGFB1 (transforming growth factor beta 1)
- TMEM59L (transmembrane protein 59 like)
- VEGFA (vascular endothelial growth factor A)
- WNK4 (WNK lysine deficient protein kinase 4)
- WNT11 (Wnt family member 11)
- WNT7B (Wnt family member 7B)
- WT1 (WT1 transcription factor)
